Organism: Mus musculus
Source: DoRothEA, low-confidence levels D and E
Confidence scale: A (highest, curated) to E (lowest, predicted from motifs or co-expression)

Confidence E, positive mode of regulation (470):
2310033P09Rik, 2310061I04Rik, 6820408C15Rik, 9430015G10Rik, Abca7, Abhd11, Abhd17a, Acaa1a, Acaa1b, Acap1, Acp5, Acsf2, Acsl5, Acy1, Adam28, Adam8, Adgrb1, Adgrg5, Adpgk, Agbl2, Akna, Angptl6, Ankmy1, Ankzf1, Ano9,
Ap1g2, Apba2, Apbb3, Arap2, Arhgap22, Arhgap27, Arhgap33, Arhgap39, Arhgap4, Arhgap45, Arhgap9, Arhgdib, Arhgef1, Arhgef4, Armh1, Arrdc1, Arsa, Atf7ip2, Atp2a3, Atp5if1, Azin2, B4galnt4, Baiap3, Bcl11b, Bicdl1,
Blk, Ca5a, Cacna1f, Cacna1i, Camk4, Card11, Carmil2, Cc2d1a, Ccdc191, Ccdc24, Ccdc74a, Ccdc78, Ccdc88b, Ccdc88c, Cchcr1, Ccl28, Ccl5, Ccr4, Cd2, Cd247, Cd3d, Cd3e, Cd3g, Cd5, Cd6,
Cd69, Cd7, Cd72, Cd8a, Cd8b1, Cd96, Cdan1, Cdc42bpg, Cdc42ep5, Cdk5rap3, Cep131, Cerkl, Cfap46, Chd3, Chek2, Chtf18, Cimap1b, Clec2d, Clec2e, Clec2g, Clec2h, Clec2i, Cntrob, Col9a2, Coq4,
Coro7, Cox6b2, Cpne7, Cpt1b, Crabp2, Crip1, Crocc, Crtam, Ctla4, Ctsh, Cux1, Cxcr4, Cyba, Cyp27a1, Cyp2d10, Cyp2d11, Cyp2d12, Cyp2d22, Cyp2d26, Cyp2d34, Cyp2d40, Cyp2d9, Cysrt1, Cyth1, Cytip,
Dapk1, Dapk2, Dcaf15, Dcst2, Def6, Dennd1c, Dennd2d, Dennd6b, Derl3, Dgka, Dhrs1, Dipk1b, Dlec1, Dnal4, Dnhd1, Dpep2, Dthd1, Duoxa1, Dusp2, Efhd2, Elf4, Eno2, Enpp3, Eomes, Eps8l1,
Eps8l2, Erbb3, Evl, Ezh2, Fam98c, Fank1, Fcgrt, Fcho1, Fchsd1, Fcmr, Fgd3, Fgfr4, Fhod1, Fmnl1, Fndc11, Frmd4b, Fsd1, Fxyd7, Fyn, Galns, Gata3, Gbp5, Gfi1, Gga1, Gipr,
Gmip, Gpr171, Gpr173, Gpr18, Gpsm3, Grap2, Grk2, Gusb, Gyg1, Gzmm, H2-DMa, Haghl, Hdac10, Hkdc1, Homer3, Hsd11b2, Hsh2d, Icam5, Icosl, Idua, Ifi208, Ifi213, Ifi214, Igsf8, Ikzf1,
Ikzf3, Il18rap, Il21r, Il23a, Il24, Il2rg, Il7r, Inpp5d, Ip6k2, Ipcef1, Iqank1, Irf3, Irf7, Isg20, Isyna1, Itgad, Itgal, Itk, Itpr3, Itpripl1, Jakmip1, Jarid2, Jsrp1, Kcna3, Kcnab3,
Kcnn4, Kif21b, Kif7, Klrb1, Klrb1a, Klrb1b, Klrb1c, Klrb1f, Klrk1, Kmt5c, Krtcap3, L3mbtl4, Lag3, Large2, Lck, Lig1, Limd2, Lmntd2, Lpar2, Lpxn, Lrfn1, Lrrc56, Ly75, Ly9, Lypd6b,
Map4k1, Mapk13, Mapk15, Mapk8ip3, Mcoln2, Mctp2, Mei1, Micall2, Mink1, Mmel1, Mmp15, Mok, Morn3, Mpzl3, Msi1, Mst1, Mtg1, Mutyh, Myo15b, Myo19, Nacc2, Nbeal2, Neil1, Nek8, Nfe2l3,
Ngef, Nlrc3, Nlrc5, Nlrp1a, Nlrp1b, Nme3, Noxa1, Npepl1, Nr1h3, Ntn5, Nudt14, Obscn, Odad1, Odf2l, Ofd1, Orc6, Osbpl3, Osbpl7, Ovgp1, P2rx4, P2rx5, P4htm, Pabpc1l, Parp8, Pask,
Patl2, Pcnx2, Pcsk4, Pdcd1, Pde7a, Pgcka1, Phkg2, Phldb3, Pik3ip1, Plch2, Plxnb2, Pnma3, Pnma5, Podnl1, Polm, Polr2h, Pomt1, Pou6f1, Ppfibp2, Ppil2, Ppp1r16b, Prdm1, Prkx, Prr22, Prr5,
Ptk7, Ptpn22, Ptpn7, Qtrt1, Rab11fip4, Rab4b, Rad9a, Rasal3, Rasgrp1, Rcan3, Rce1, Rec8, Recql5, Reep4, Rgs1, Rhoh, Rhot2, Rhpn1, Rin1, Ripk3, Rnaset2a, Rnaset2b, Rnf166, Rnf207, Rnf224,
Runx2, Runx3, Scml4, Scn8a, Sdc1, Sema4d, Septin1, Sfi1, Sgsh, Sh2d1a, Sh2d2a, Sh3tc1, Shroom1, Shtn1, Sidt1, Sigirr, Sirpa, Sirpb1a, Sirpb1b, Sirpb1c, Sit1, Skap1, Sla2, Slamf7, Slc16a5,
Slc22a15, Slc22a17, Slc29a2, Slc35d2, Slc4a11, Slc4a8, Slc8b1, Slc9a5, Slfn1, Slfn2, Slfn3, Slfn4, Slfn8, Slfn9, Smap2, Smim5, Smpd3, Sp100, Spag5, Spata6l, Spire2, Spock2, Sppl2b, Stag3, Stat4,
Strc, Sytl1, Sytl3, Tbc1d10c, Tbx21, Tcf7, Tekt2, Tespa1, Tfap2e, Tigit, Tmc6, Tmc8, Tmem132e, Tmem134, Tmem156, Tmem175, Tmem234, Tmem44, Tmprss3, Tnfrsf13c, Tnfrsf14, Tnfrsf18, Tnfrsf25, Tnfrsf4, Tor4a,
Trabd, Traf3ip3, Traf4, Traf5, Trappc14, Trim17, Trp53i13, Tsc2, Tsen54, Tspan32, Ttc16, Ttc21a, Tvp23a, Tymp, Tysnd1, Uap1l1, Ubash3a, Ubxn11, Ulk3, Unc119, Unc93b1, Usf1, Usp43, Vwce, Wdfy2,
Wdr54, Wdr62, Whrn, Wnt10a, Wnt10b, Yju2b, Zap70, Zbp1, Zbtb32, Zcchc12, Zcchc18, Zfand2b, Zfp276, Zfp296, Zfp516, Zfp831, Zfp961, Zfyve28, Zkscan6, Zmynd15

Transcription factor: Pbx4 (pre B cell leukemia homeobox 4)
